Organism: Homo sapiens
Source: miEAA, miRPathDB Reactome mature

microRNAs (12):
hsa-miR-9-3p hsa-miR-6822-5p hsa-miR-6750-5p hsa-miR-615-3p hsa-miR-6766-5p hsa-miR-487a-3p hsa-miR-34a-5p hsa-miR-31-5p hsa-miR-503-5p hsa-miR-6810-5p hsa-miR-130a-3p hsa-miR-6756-5p

microRNA set: Recycling pathway of L1
